sensory perception
Sus scrofa, Gene Ontology annotations

The series of events required for an organism to receive a sensory stimulus, convert it to a molecular signal, and recognize and characterize the signal. This is a neurological process.

Identifier: GO:0007600
Parent terms: is a nervous system process
Child terms with annotated genes: sensory perception of chemical stimulus (1509); sensory perception of pain (30); sensory processing (2); detection of stimulus involved in sensory perception (1503); sensory perception of temperature stimulus (8); sensory perception of light stimulus (75); sensory perception of mechanical stimulus (72); equilibrioception (4); sensory perception of itch (5)
Aspect: biological process
Further genes annotated only to more specific terms: 1675
Evidence codes: IBA biological aspect of ancestor; IEA electronic annotation

Genes annotated directly (5):
- BBS4 (Bardet-Biedl syndrome 4): involved in, IEA
- ARRB1 (arrestin beta 1): involved in, IBA
- NXNL2 (nucleoredoxin like 2): involved in, IEA
- SAG (S-antigen visual arrestin): involved in, IBA
- TTC8 (tetratricopeptide repeat domain 8): involved in, IEA
